UBP141
Homo sapiens, Probes & Drugs

Targets (5):
- GRIN1 (glutamate ionotropic receptor NMDA type subunit 1): cellular pActivity 4.73
- GRIN2A (glutamate ionotropic receptor NMDA type subunit 2A): cellular pActivity 4.76
- GRIN2B (glutamate ionotropic receptor NMDA type subunit 2B): cellular pActivity 4.73
- GRIN2C (glutamate ionotropic receptor NMDA type subunit 2C): cellular pActivity 5.33
- GRIN2D (glutamate ionotropic receptor NMDA type subunit 2D): cellular pActivity 5.62
